iModulon: heat shock iModulon
Species: Synechococcus elongatus PCC 7942
Database: iModulonDB, dataset elprecise300
Category: functional
Method: independent component analysis of an RNA expression compendium
Expression variance explained: 0.45%

Member genes:
- Synpcc7942_0685
- Synpcc7942_1041
- Synpcc7942_1290
- Synpcc7942_1813
- Synpcc7942_2313
- Synpcc7942_2314
- Synpcc7942_2468
